Set: LINC02455
Species: Homo sapiens
Database: Enrichr library lncHUB lncRNA Co-Expression
Set type: genes whose expression correlates most with the named gene across public RNA-seq samples
Resource: https://amp.pharm.mssm.edu/lnchub/

Genes (100):
ZIM3 OR6S1 SLC36A3 CD72 NINJ2 OR10J5 TAS2R39 OR1A2 SF3A2 KRTAP25-1 NDUFA3 SERPINA3 CCDC73 POU2AF1 CATSPER4 MGMT BCL2L12 SHISAL2A GTSF1L OR6Q1 NDUFAF8 PRAMEF18 SCNM1 SPC24 CCT8L2
TEX50 CSK DEFB116 RHNO1 RPS19BP1 OR4C13 ATOX1 MRPL51 OR10K2 APOBEC3B SNRPA1 MRPL55 DDX39A IL21R SPATA45 NDUFV2 OR2M7 AICDA BRICD5 CD19 OR10G3 SEC61B DCPS ZNF787 HSCB
TRIR ICAM3 PROP1 MXD3 SP140 NUDT17 NFKBIE MRPS15 OR4F6 NFILZ OR4D11 BATF PAGE2 SNRPA MAP4K1 OR51V1 KRTCAP2 GADD45GIP1 IL4I1 TSLIG1 METTL21A TRMU PSME2 SAMD1 RAD9A
GMPPA MROH2B MTLN LENG1 BOLA3 NCAPD2 CHST13 LIMD2 CXCR5 ADAM30 OR4C5 CENPM OR4D9 NCMAP OR1A1 DNAJB13 ZNF672 LY6G5C OR4D5 ST20 OR8K1 CCDC167 MOGAT1 PDCL2 C20orf173
